Organism: Homo sapiens
Source: DISEASES (Jensen lab), knowledge channel; confidence from 1 to 5

Genes annotated directly (1):
- FGFR2 (fibroblast growth factor receptor 2): confidence 5, MedlinePlus

Term: Jackson-Weiss syndrome
A syndrome characterized by craniosynostosis, midfacial hypoplasia, and foot malformations that has material basis in heterozygous mutation in the FGFR2 gene on chromosome 10q26.13.
Identifier: DOID:0111337
Synonyms: acrocephalosyndactyly Jackson Weiss type; craniosynostosis, midfacial hypoplasia, and foot abnormalities; craniosynostosis-midfacial hypoplasia-foot abnormalities syndrome; enlarged great toes and craniofacial abnormalities; JWS
Parent terms: is a autosomal recessive disease; is a syndrome; is a craniosynostosis; is a Congenital Foot Deformities
